Gene list: protein localization to centrosome
Species: Homo sapiens
Database: Harmonizome dataset GO Biological Process Annotations 2025
Description: A process in which a protein is transported to, or maintained at, the centrosome. (Gene Ontology, GO_0071539)
Link: http://amigo.geneontology.org/amigo/term/GO:0071539
Set type: biological process
Association: gene-biological process associations from curated gene annotations
Measurement: association by literature curation

Genes (22):
BBS4 C2CD3 CCDC14 CEP131 CEP192 CEP250 CEP350 CEP78 CEP83 CSNK1D DCTN2 GOLGB1 HOOK3 KIAA0753 NUDCD3 PCM1 PIBF1 SNX10 SPAG5 STIL STK24 TRIM69
